GOBP_RIBONUCLEOSIDE_CATABOLIC_PROCESS
Homo sapiens, MSigDB 2026.2.Hs, GO biological process

ribonucleoside catabolic process

Exact source: GO:0042454

Members (8):
ADA, ADA2, ENPP4, MAPDA, PNP, UPP1, UPP2, XDH
